Organism: Homo sapiens
Source: DoRothEA, low-confidence levels D and E
Confidence scale: A (highest, curated) to E (lowest, predicted from motifs or co-expression)

Confidence E, positive mode of regulation (412):
GPC4, GLRB, SLC16A12, SGCE, ATP1A3, CHRM2, B3GALT2, TNS2, HSPB6, CES1, MXRA7, ANKS1A, EBF4, JCAD, SHISA4, PLPP7, TNS1, SCN7A, ANKRD35, DNALI1, LMOD1, SH3BGR, ACVRL1, NGB, HEPH,
CDO1, TMEM130, ARHGAP10, CNRIP1, CHD5, ELN, PLP1, TM6SF2, HACD1, CALD1, NCAM2, KIAA1614, LIMS2, NYAP1, PODN, RASD2, AXL, NRP2, SSPN, MYL9, ARHGEF4, TEAD3, ARHGEF17, KIF1A, CRISPLD1,
SYNPO2, CAB39L, PGR, NPR2, CCDC69, TAGLN3, COL5A2, ABCA6, PGM5, VIP, TUB, NACAD, L1CAM, FN1, PTGIS, KCNJ12, PHOX2A, PRUNE2, FSTL1, CD99L2, MFGE8, SMOC2, IGFBP7, DIP2C, OMD,
ODAD2, UBE2QL1, TCEAL1, ATP10A, SOX2, ASB5, EPDR1, CADPS, PDZRN3, MTUS2, FEZ1, BCAS4, GPBAR1, HAND1, PLEKHB1, TMEM204, MT3, PDZRN4, FBXL22, DBH, PMP22, MEIS1, REEP2, CPLANE2, PKDCC,
MYH11, PRDM11, GGT5, COL6A3, IGSF11, TMEM132B, BEX3, GJC2, FXYD6, NID1, NRXN1, RBPMS, WFS1, PRDM8, ATP8B2, FXYD1, OLFML3, CACNA1C, HIF3A, MGP, FAXC, PIRT, COX7A1, CCDC9B, KANK2,
TMEM59L, SORCS3, INMT, SP5, SLITRK3, ZNF34, LDOC1, B4GAT1, CCN2, EHD2, ASPN, MGARP, SORBS1, PDE3A, ACTG2, INSYN1, NR2F1, ATP1A2, GRIK5, CPXM2, MEIS2, MARVELD1, HSPG2, ANTXR2, HSPB7,
LDB3, TAGLN, COL6A1, EXTL1, NAP1L3, LPP, MFAP4, TACR2, OTOGL, CASQ2, DLX1, NOVA1, MAST1, MAN2B2, TCEAL6, JPH2, DRP2, DES, PLXNB3, SERPING1, HSPB2, APCDD1, DMPK, EFS, PDGFRA,
ANGPTL1, ART4, CSDC2, MSRB2, ARHGEF26, SLC22A17, VIT, CARTPT, TGFB1I1, TLN1, GRIA1, C1S, LAMB2, MYLK, TAFA5, ITGBL1, RNF150, AOX1, PHYHIPL, CNPY4, TRIM29, NCAM1, TSHZ3, GASK1A, PPFIA2,
FAM181B, DPP6, CBX7, C1QTNF2, SGCA, GAS6, GNAO1, ADCY5, RAMP1, SLC29A1, RRAS, DSTN, HS6ST2, FBXL7, PLN, ADAM33, SMPX, LTBP4, KLHL23, MASP1, RBM20, CHRNA3, SOD3, PRKCA, CAP2,
ARHGEF25, RGS22, REEP1, SRPX, RYR2, SPARCL1, GDF10, POMGNT2, NPY, MAPT, CDH2, DGKB, CAV1, CKB, EPB41L1, WASF1, NLGN4X, NPR1, KCNK2, PGAP4, BTC, NR2F2, FBLN5, FMOD, CEND1,
SLIT2, NKX3-2, POPDC2, ACTA2, CELF2, ARSL, SNPH, NEFL, FBLN1, SORBS2, INPP5A, RASL11A, SLC1A7, ADCYAP1R1, CAND2, NDN, COL8A2, PSD, AGTR1, FUT4, LGI4, BRSK1, ST3GAL3, TSC22D3, GRIK3,
TTLL7, DDR2, SHISAL1, F3, ROR2, RAI2, PNCK, MYH10, EFEMP2, MPP2, NPPA, OBSL1, MAP1B, CNN1, PHF19, C7, HSD17B6, DCN, EML1, KLHL42, TCEAL3, DYNC1I1, UCHL1, CADM3, KCNIP3,
PRIMA1, CHN2, FERMT2, TMEM35A, SCRG1, ARMC9, AR, CADM2, SFRP5, CLIP3, COL6A2, C14orf39, NEXN, STON1, PRKG1, MTCL1, ADRA1B, STARD13, FOXD3, LRRC3, IGSF9B, ISLR, SLC7A14, CDH19, CXXC4,
HTRA1, PDGFRL, MAOB, NRXN3, TMEM240, TCEAL2, KCNB1, RSPO1, GMPR, ADCY2, FLNC, SNAP91, PRPH, KCNH2, COL4A6, GATA4, GAS1, APBB1, PIANP, ZFHX4, AKT3, CHST7, ANTXR1, PTH1R, SYDE1,
PDZD4, PRKD1, CCDC92, SLITRK4, PID1, P3H2, C14orf132, SMTN, TCF21, ZNF771, IGFBP6, KCNMB1, LMO3, COL21A1, RPRM, PTCHD1, MRGPRF, C3orf70, FIBIN, RILPL1, BMP4, RAB34, SORCS1, CNKSR2, PPP1R14A,
SMYD1, GLT8D2, DTX3, MAP6, C1R, PLA2G5, MAMDC2, CACNB2, RAB11FIP3, TCEAL4, EFEMP1, NXPH3, TPM1, TPM2, MAB21L1, CACNA1H, NEGR1, NPAS3, RERG, TMEM100, SCUBE1, LAMA2, SNAI2, PTPRN, DMD,
AMIGO1, PENK, MFAP5, PARVA, CTXN1, SPEG, PKD2, CALY, CCDC107, ENKD1, PLIN4, PRELP

Transcription factor: HAND2 (heart and neural crest derivatives expressed 2)
